GO term: thiamine diphosphokinase activity
Species: Schizosaccharomyces pombe
Database: Gene Ontology annotations
Description: Catalysis of the reaction: ATP + thiamine = AMP + thiamine diphosphate.
Identifier: GO:0004788
Synonyms: thiamin diphosphokinase activity; thiamin pyrophosphokinase activity; thiamine pyrophosphokinase activity
Parent terms: is a diphosphotransferase activity
Aspect: molecular function
Evidence codes: IBA biological aspect of ancestor; IDA direct assay; IEA electronic annotation; IGI genetic interaction

Genes annotated directly (1):
- tnr3 (thiamine diphosphokinase Tnr3/ Nudix hydrolase fusion protein): enables, IDA PMID:7499352; IGI with SGD:S000005669 PMID:7499352; IEA; IBA
